Organism: Homo sapiens
Source: DGIdb

Targets (9):
- MITF (melanocyte inducing transcription factor): DTC
- PTBP1 (polypyrimidine tract binding protein 1): DTC
- IDH1 (isocitrate dehydrogenase (NADP(+)) 1): DTC
- SMAD3 (SMAD family member 3): DTC
- NFE2L2 (NFE2 like bZIP transcription factor 2): DTC
- ATXN2 (ataxin 2): DTC
- KDM4C (lysine demethylase 4C): DTC
- HTT (huntingtin): DTC
- GMNN (geminin DNA replication inhibitor): DTC

Compound: SJ000154295
